GO term: postsynapse of neuromuscular junction
Species: Danio rerio
Database: Gene Ontology annotations
Description: The postsynapse of a neuromuscular junction. In vertebrate muscles this includes the motor end-plate, consisting of postjunctional folds of the sarcolemma.
Identifier: GO:0098975
Parent terms: is a postsynapse; part of neuromuscular junction
Aspect: cellular component
Evidence codes: IBA biological aspect of ancestor

Genes annotated directly (1):
- bloc1s6 (biogenesis of lysosomal organelles complex 1 subunit 6): is active in, IBA
